Organism: Danio rerio
Source: Gene Ontology annotations
Aspect: molecular function
Evidence codes: IBA biological aspect of ancestor; IEA electronic annotation; ISS sequence or structural similarity

Genes annotated directly (1):
- chrna1 (cholinergic receptor nicotinic alpha 1 subunit): contributes to, ISS; IBA | enables, IEA

Genes annotated directly: contributes to, IBA | enables, IEA (12):
chrna10a chrna10b chrna11 chrna2b chrna4a chrna9a chrna9b chrnb2 chrnb4 chrnb5a chrne chrng

Genes annotated directly: enables, IEA (4):
- chrna8 (cholinergic receptor, nicotinic, alpha 8)
- chrnb1l (cholinergic receptor, nicotinic, beta 1 (muscle) like)
- chrna3 (cholinergic receptor, nicotinic, alpha 3)
- chrnb5b (cholinergic receptor, nicotinic, beta 5b)

GO term: acetylcholine-gated monoatomic cation-selective channel activity
Selectively enables the transmembrane transfer of a cation by a channel that opens upon binding acetylcholine.
Identifier: GO:0022848
Synonyms: acetylcholine-activated cation-selective channel activity; acetylcholine-gated cation channel activity; ionotropic acetylcholine receptor activity; nAChR; nicotinergic acetylcholine receptor activity; nicotinic acetylcholine-activated cation-selective channel activity
Parent terms: is a excitatory extracellular ligand-gated monoatomic ion channel activity; is a postsynaptic neurotransmitter receptor activity; is a ligand-gated monoatomic cation channel activity; is a transmitter-gated monoatomic ion channel activity involved in regulation of postsynaptic membrane potential
